# microcephaly, epilepsy, and diabetes syndrome 1

Organism: Mus musculus
Source: Alliance of Genome Resources disease annotations
Evidence codes: IEA electronic annotation

A microcephaly, epilepsy, and diabetes syndrome that has material basis in homozygous or compound heterozygous mutation in the IER3IP1 gene on chromosome 18q21.

Associated genes (1):
- Ier3ip1 (immediate early response 3 interacting protein 1): implicated via orthology, IEA based on IER3IP1 (Hsa)

Identifier: DOID:0070830
Synonyms: IER3IP1-RELATED CONDITION; MEDS1
Parent terms: is a microcephaly, epilepsy, and diabetes syndrome
